# Melanocyte, Skin, Melanoma

Organism: Homo sapiens
Source: CellMarker 2.0
Tissue: Skin
Condition: Melanoma

Marker genes (2):
- S-100: experiment (PMID 32057296)
- Melan A: experiment (PMID 32057296)

Cell Ontology: CL:0000148
Papers: Functional heterogeneity of lymphocytic patterns in primary melanoma dissected through single-cell multiplexing. eLife 2020 (PMID 32057296)
